# TRICHLOROETHYLENE

Organism: Homo sapiens
Source: DSigDB
Evidence: text mining of abstracts

Genes named with it (7):
- CYGB (cytoglobin): PMID 24506559, 22855351, 22773083, 20213342, 24025858
- CYLD (CYLD lysine 63 deubiquitinase): PMID 21232782, 21802842, 20042289, 25065795, 25079650
- CYP2C8 (cytochrome P450 family 2 subfamily C member 8): PMID 22855351, 21411224, 20213342, 24025858, 23510833
- FOLR1P1 (folate receptor 1 pseudogene 1): PMID 24733489, 19818985, 24997954, 24724903, 24233554
- GPSM3 (G protein signaling modulator 3): PMID 20506556, 20517980, 20041951, 22352471, 23102697, 21222479
- IL6 (interleukin 6): PMID 23798002, 22490199, 23037997, 23928230, 23041168
- KCNJ3 (potassium inwardly rectifying channel subfamily J member 3): PMID 21802842, 21676545, 23042079, 24645467, 22031571, 20688429
